Organism: Homo sapiens
Source: Harmonizome dataset DISEASES Text-mining Gene-Disease Association Evidence Scores
Set type: disease
Association: gene-disease associations from automated text-mining of biomedical literature
Measurement: association by text-mining

Genes (21):
- ABCA3 (ATP binding cassette subfamily A member 3)
- SFTPC (surfactant protein C)
- SFTPB (surfactant protein B)
- PROS2P (protein S (beta) pseudogene)
- TRPS1 (transcriptional repressor GATA binding 1)
- SMAD5 (SMAD family member 5)
- ABCA7 (ATP binding cassette subfamily A member 7)
- SBDS (SBDS ribosome maturation factor)
- GATA6 (GATA binding protein 6)
- WIF1 (Wnt inhibitory factor 1)
- SFTPD (surfactant protein D)
- ABCA4 (ATP binding cassette subfamily A member 4)
- SERPINH1 (serpin family H member 1)
- BMP4 (bone morphogenetic protein 4)
- NKX2-1 (NK2 homeobox 1)
- TPM1 (tropomyosin 1)
- SELL (selectin L)
- ABCA1 (ATP binding cassette subfamily A member 1)
- TERT (telomerase reverse transcriptase)
- REN (renin)
- AVP (arginine vasopressin)

Gene list: neonatal respiratory failure
